Gene list: FTO obesity variant mechanism
Species: Homo sapiens
Database: Harmonizome dataset WikiPathways Pathways 2024
Link: https://www.wikipathways.org/pathways/WP3407.html
Set type: pathway
Association: protein-pathway associations from curated pathways
Measurement: association by literature curation

Genes (8):
- ARID5B (AT-rich interaction domain 5B)
- FTO (FTO alpha-ketoglutarate dependent dioxygenase)
- IRX3 (iroquois homeobox 3)
- IRX5 (iroquois homeobox 5)
- PPARGC1A (PPARG coactivator 1 alpha)
- PRDM16 (PR/SET domain 16)
- TBX1 (T-box transcription factor 1)
- UCP1 (uncoupling protein 1)
